Hereditary Autoinflammatory Diseases
Homo sapiens, Rat Genome Database disease ontology annotations

Hereditary inflammation conditions, characterized by recurrent episodes of systemic inflammation. Common symptoms include recurrent fever, rash, arthritis, fatigue, and secondary AMYLOIDOSIS. Hereditary autoinflammatory diseases are associated with mutations in genes involved in regulation of normal inflammatory process and are not caused by AUTOANTIBODIES, or antigen specific T-LYMPHOCYTES.

Identifier: DOID:9006364
Synonyms: hereditary autoinflammation disease; hereditary autoinflammation diseases; hereditary autoinflammatory disease; hereditary periodic fever syndromes; hereditary recurrent fever; hereditary recurrent fevers
Parent terms: is a autoinflammatory disease; is a Genetic Skin Diseases
Child terms with annotated genes: mevalonic aciduria (5); proteasome-associated autoinflammatory syndrome (7); immunodeficiency 94 (1); immunodeficiency 97 (1); immunodeficiency 98 (2); immunodeficiency 115 (1); interleukin-1 receptor antagonist deficiency (2); autoinflammation, antibody deficiency, and immune dysregulation syndrome (1); autoinflammation with arthritis and vasculitis (1); autoinflammation with episodic fever and immune dysregulation (1); autosomal recessive autoinflammation, panniculitis, and dermatosis syndrome (1); PFAPA syndrome (1); TNF receptor-associated periodic syndrome (1); STING-associated vasculopathy with onset in infancy (1); Behcet's disease (77); Chediak-Higashi syndrome (33); familial Mediterranean fever (21); Systemic Autoinflammatory Disease with Vasculitis (1); AUTOINFLAMMATORY-PANCYTOPENIA SYNDROME (1); Familial Autoinflammatory Syndrome, with or without Immunodeficiency (1); Systemic Autoinflammatory Disease, X-Linked (1); YAO SYNDROME (1); Autoinflammation with Episodic Fever and Lymphadenopathy (1); Autoinflammation with Pulmonary and Cutaneous Vasculitis (1); AUTOINFLAMMATORY DISEASE, MULTISYSTEM, WITH IMMUNE DYSREGULATION, X-LINKED (1); Autoinflammation, Immune Dysregulation, and Eosinophilia (2); Autoinflammation with Arthritis and Dyskeratosis (1); IMMUNE DYSREGULATION, AUTOIMMUNITY, AND AUTOINFLAMMATION (2); Autoinflammation with Infantile Enterocolitis (1); Cryopyrin-Associated Periodic Syndromes (10); Periodic Fever, Menstrual Cycle-Dependent (1)
Evidence codes: EXP inferred from experiment

Genes annotated directly (2):
- NLRC4 (NLR family CARD domain containing 4): EXP from CTD PMID:25217959
- TNFAIP3 (TNF alpha induced protein 3): EXP from CTD PMID:26642243

Further genes annotated to more specific terms (145):
- PSMG2 (proteasome assembly chaperone 2)
- NLRP1 (NLR family pyrin domain containing 1)
- FASLG (Fas ligand)
- KLRC4 (killer cell lectin like receptor C4)
- MIR155 (microRNA 155)
- UNC13D (unc-13 homolog D)
- PSMB10 (proteasome 20S subunit beta 10)
- ITGB2 (integrin subunit beta 2)
- ITK (IL2 inducible T cell kinase)
- RIPK1 (receptor interacting serine/threonine kinase 1)
- CCR5 (C-C motif chemokine receptor 5)
- POMP (proteasome maturation protein)
- RAB27A (RAB27A, member RAS oncogene family)
- IRF8 (interferon regulatory factor 8)
- ELANE (elastase, neutrophil expressed)
- PLCG2 (phospholipase C gamma 2)
- VEGFA (vascular endothelial growth factor A)
- LOC126806063
- STAT3 (signal transducer and activator of transcription 3)
- HMOX1 (heme oxygenase 1)
- HLA-DQB1 (major histocompatibility complex, class II, DQ beta 1)
- CYP3A4 (cytochrome P450 family 3 subfamily A member 4)
- ERAP1 (endoplasmic reticulum aminopeptidase 1)
- IL17A (interleukin 17A)
- ABCB1 (ATP binding cassette subfamily B member 1)
- PRF1 (perforin 1)
- NLRP12 (NLR family pyrin domain containing 12)
- STXBP2 (syntaxin binding protein 2)
- JAK1 (Janus kinase 1)
- IL6 (interleukin 6)
- HAS2 (hyaluronan synthase 2)
- PON1 (paraoxonase 1)
- IL10 (interleukin 10)
- IL21R (interleukin 21 receptor)
- LPIN2 (lipin 2)
- LYN (LYN proto-oncogene, Src family tyrosine kinase)
- PROZ (protein Z, vitamin K dependent plasma glycoprotein)
- TLR3 (toll like receptor 3)
- SOCS1 (suppressor of cytokine signaling 1)
- POMC (proopiomelanocortin)
- PSMB4 (proteasome 20S subunit beta 4)
- MVK (mevalonate kinase)
- STX11 (syntaxin 11)
- RNF31 (ring finger protein 31)
- SERPINE1 (serpin family E member 1)
- SMCHD1 (structural maintenance of chromosomes flexible hinge domain containing 1)
- TNF (tumor necrosis factor)
- SHARPIN (SHANK associated RH domain interactor)
- AHR (aryl hydrocarbon receptor)
- XIAP (X-linked inhibitor of apoptosis)
- CPB2 (carboxypeptidase B2)
- FUT2 (fucosyltransferase 2 (H blood group))
- IL23R (interleukin 23 receptor)
- MMP2 (matrix metallopeptidase 2)
- IL1B (interleukin 1 beta)
- IL36RN (interleukin 36 receptor antagonist)
- VWF (von Willebrand factor)
- LPA (lipoprotein(a))
- LOC126862662
- IL1RN (interleukin 1 receptor antagonist)
- LOC126862264
- SLC11A1 (solute carrier family 11 member 1)
- TGFB1 (transforming growth factor beta 1)
- CFB (complement factor B)
- APOA1 (apolipoprotein A1)
- NOS3 (nitric oxide synthase 3)
- DNASE2 (deoxyribonuclease 2, lysosomal)
- CYP1A1 (cytochrome P450 family 1 subfamily A member 1)
- INF2 (inverted formin 2)
- CTLA4 (cytotoxic T-lymphocyte associated protein 4)
- CDK6 (cyclin dependent kinase 6)
- HLA-DRB1 (major histocompatibility complex, class II, DR beta 1)
- CD40LG (CD40 ligand)
- MEFV (MEFV innate immunity regulator, pyrin)
- IL2 (interleukin 2)
- PSORS1C1 (psoriasis susceptibility 1 candidate 1)
- STXBP3 (syntaxin binding protein 3)
- RAPGEFL1 (Rap guanine nucleotide exchange factor like 1)
- NAT2 (N-acetyltransferase 2)
- CXCL8 (C-X-C motif chemokine ligand 8)
- IL18 (interleukin 18)
- PIK3CG (phosphatidylinositol-4,5-bisphosphate 3-kinase catalytic subunit gamma)
- SGSH (N-sulfoglucosamine sulfohydrolase)
- SLC6A5 (solute carrier family 6 member 5)
- TLR4 (toll like receptor 4)
- ACE (angiotensin I converting enzyme)
- IL18R1 (interleukin 18 receptor 1)
- ITGAL (integrin subunit alpha L)
- HLA-B (major histocompatibility complex, class I, B)
- LYST (lysosomal trafficking regulator)
- PTPN22 (protein tyrosine phosphatase non-receptor type 22)
- AP3B1 (adaptor related protein complex 3 subunit beta 1)
- MMP9 (matrix metallopeptidase 9)
- PSMA3 (proteasome 20S subunit alpha 3)
- ITGA2 (integrin subunit alpha 2)
- MTHFR (methylenetetrahydrofolate reductase)
- PLCG1 (phospholipase C gamma 1)
- OTULIN (OTU deubiquitinase with linear linkage specificity)
- NOD2 (nucleotide binding oligomerization domain containing 2)
- DOCK11 (dedicator of cytokinesis 11)
- ADA2 (adenosine deaminase 2)
- SH2D1A (SH2 domain containing 1A)
- SOD1 (superoxide dismutase 1)
- FCGR3A (Fc gamma receptor IIIa)
- F2 (coagulation factor II, thrombin)
- TBK1 (TANK binding kinase 1)
- PSMB8 (proteasome 20S subunit beta 8)
- CAT (catalase)
- NFKBIA (NFKB inhibitor alpha)
- ICAM1 (intercellular adhesion molecule 1)
- PSTPIP1 (proline-serine-threonine phosphatase interacting protein 1)
- MBL2 (mannose binding lectin 2)
- TLR8 (toll like receptor 8)
- SLC7A7 (solute carrier family 7 member 7)
- FAS (Fas cell surface death receptor)
- TNFRSF1A (TNF receptor superfamily member 1A)
- CCR1 (C-C motif chemokine receptor 1)
- HCK (HCK proto-oncogene, Src family tyrosine kinase)
- IL6ST (interleukin 6 cytokine family signal transducer)
- CRP (C-reactive protein)
- IL4 (interleukin 4)
- CARD14 (caspase recruitment domain family member 14)
- IFNG (interferon gamma)
- EDN1 (endothelin 1)
- ADIPOQ (adiponectin, C1Q and collagen domain containing)
- VIM (vimentin)
- MME (membrane metalloendopeptidase)
- ITGAM (integrin subunit alpha M)
- COL9A3 (collagen type IX alpha 3 chain)
- THBD (thrombomodulin)
- STAT4 (signal transducer and activator of transcription 4)
- VDR (vitamin D receptor)
- IKBKG (inhibitor of nuclear factor kappa B kinase regulatory subunit gamma)
- NLRP3 (NLR family pyrin domain containing 3)
- TRPA1 (transient receptor potential cation channel subfamily A member 1)
- HMGCR (3-hydroxy-3-methylglutaryl-CoA reductase)
- CCL2 (C-C motif chemokine ligand 2)
- STING1 (stimulator of interferon response cGAMP interactor 1)
- TLR2 (toll like receptor 2)
- MMAB (metabolism of cobalamin associated B)
- IGF1 (insulin like growth factor 1)
- DHCR7 (7-dehydrocholesterol reductase)
- PSMB9 (proteasome 20S subunit beta 9)
- HTR1A (5-hydroxytryptamine receptor 1A)
- APOB (apolipoprotein B)
